Antiphospholipid antibody positivity
Homo sapiens, DisGeNET, all sources

UMLS: C4019436
Class: Finding

Score 0.1 to 0.3 (18):
- FAS (Fas cell surface death receptor)
- FASLG (Fas ligand)
- C1QA (complement C1q A chain)
- C1R (complement C1r)
- CASP10 (caspase 10)
- CTLA4 (cytotoxic T-lymphocyte associated protein 4)
- DNASE1 (deoxyribonuclease 1)
- FCGR2A (Fc gamma receptor IIa)
- FCGR2B (Fc gamma receptor IIb)
- IRAK1 (interleukin 1 receptor associated kinase 1)
- PRKCD (protein kinase C delta)
- SPP1 (secreted phosphoprotein 1)
- STAT1 (signal transducer and activator of transcription 1)
- STAT4 (signal transducer and activator of transcription 4)
- RASGRP1 (RAS guanyl releasing protein 1)
- TREX1 (three prime repair exonuclease 1)
- PTPN22 (protein tyrosine phosphatase non-receptor type 22)
- ADA2 (adenosine deaminase 2)
